# meiotic DNA double-strand break processing

Organism: Macaca mulatta
Source: Gene Ontology annotations
Aspect: biological process
Evidence codes: IBA biological aspect of ancestor

The cell cycle process in which the 5' to 3' exonucleolytic resection of the DNA at the site of the break to form a 3' single-strand DNA overhang occurs. This takes place during meiosis.

Genes annotated directly (1):
- SPO11 (SPO11 initiator of meiotic double strand breaks): involved in, IBA

Further genes annotated to more specific terms (1):
C7H14orf39

Identifier: GO:0000706
Parent terms: is a DNA double-strand break processing; is a meiotic cell cycle process
Child terms with annotated genes: meiotic DNA double-strand break processing involved in reciprocal meiotic recombination (1)
